Organism: Rattus norvegicus
Source: Rat Genome Database disease ontology annotations
Evidence codes: ISO sequence orthology

Genes annotated directly (2):
- Capn1 (calpain 1): ISO from ClinVar PMID:17576681
- Kl (Klotho): susceptibility, ISO PMID:12110410

Further genes annotated to more specific terms (4):
Piezo2, Setbp1, Slc26a2, Spop

Disease: spondylosis
A bone structure disease that involves degeneration between vertebra located in vertebral column.
Identifier: DOID:2247
Synonyms: Spondylosis Deformans; spondylosis with myelopathy
Parent terms: is a spinal disease; is a bone structure disease
Child terms with annotated genes: spondylolysis (4)
